microRNA set: THAP10
Species: Homo sapiens
Database: miEAA, miRTarBase mature

microRNAs (2):
- hsa-miR-92b-3p
- hsa-miR-26b-5p
